Organism: Homo sapiens
Source: miEAA, miRBase Seed family mature

microRNAs (1):
hsa-miR-4800-3p

microRNA set: AUCCGUC
